# SMCR5

Organism: Homo sapiens
Source: miEAA, NPInter mature

microRNAs (13):
hsa-miR-129-5p hsa-miR-15a-3p hsa-miR-15b-3p hsa-miR-16-1-3p hsa-miR-195-3p hsa-miR-3118 hsa-miR-424-3p hsa-miR-4291 hsa-miR-497-3p hsa-miR-511-5p hsa-miR-573 hsa-miR-589-3p hsa-miR-873-5p
